Organism: Xenopus laevis
Source: Gene Ontology annotations
Aspect: molecular function
Evidence codes: IEA electronic annotation

Genes annotated directly (1):
- dolpp1.L: enables, IEA

GO term: dolichyldiphosphatase activity
Catalysis of the reaction: a di-trans,poly-cis-dolichyl diphosphate + H2O = a di-trans,poly-cis-dolichyl phosphate + phosphate + H+.
Identifier: GO:0047874
Parent terms: is a polyprenyl diphosphate phosphatase activity
